Set: regulation of cell morphogenesis (GO:0022604)
Species: Caenorhabditis elegans
Database: WormEnrichr library GO Biological Process AutoRIF
Set type: genes linked to the term through PubMed papers that mention both

Genes (152):
hif-1, hmr-1, egl-45, hsp-90, cdc-42, acn-1, dnj-24, ham-3, mel-11, hlh-25, end-1, hsp-6, sir-2.1, mrck-1, cdk-1, mec-4, trpa-1, mec-3, nhr-67, egl-43, gex-3, sma-9, rab-10, egl-5, hbl-1,
tbx-2, aak-2, ced-3, lin-22, daf-2, lin-41, mdt-28, ssu-1, ina-1, apl-1, F15E6.3, lin-42, nhr-1, wve-1, rho-1, kpc-1, cyl-1, npr-1, nos-2, cgh-1, rib-2, ulp-2, cdc-25.2, nhr-25, max-2,
swsn-2.2, pgrn-1, let-502, ins-35, end-3, sig-7, vhl-1, sao-1, rga-2, alkb-8, vglu-2, unc-86, elt-7, wee-1.3, daf-4, sax-7, hmp-2, nmy-2, hsp-12.2, vha-20, cacn-1, dyn-1, skn-1, nhr-31, eat-4,
rei-1, pak-1, xnd-1, ceh-13, lig-4, lag-2, ceh-36, mes-1, rhgf-2, sbt-1, elc-2, cyd-1, elt-2, sem-2, unc-73, tra-1, cyh-1, dpy-21, ins-1, daf-36, glp-1, ced-10, ttx-3, hsp-4, lin-28,
nos-1, daf-5, swsn-4, dma-1, unc-129, unc-30, sem-4, unc-3, gex-2, daf-3, pag-3, rbr-2, age-1, unc-130, wsp-1, sfa-1, lin-12, mes-4, madd-4, dbl-1, ifg-1, sup-26, dlk-1, sptf-3, pha-4,
unc-116, daf-12, ins-7, lin-3, daf-28, unc-55, unc-62, daf-18, nurf-1, let-23, daf-1, cyb-3, atx-2, ulp-1, dmd-3, fem-2, let-607, rol-6, sma-6, lin-14, abi-1, smo-1, set-4, nfyb-1, daf-16,
mel-28, daf-7
